Organism: Homo sapiens
Source: MSigDB 2026.2.Hs, KEGG legacy pathways

Members (29):
ACY3, ALDH1A3, ALDH1B1, ALDH2, ALDH3A1, ALDH3A2, ALDH3B1, ALDH3B2, ALDH7A1, ALDH9A1, AMDHD1, AOC1, ASPA, BUD23, CNDP1, DDC, FTCD, HAL, HDC, HEMK1, HNMT, LCMT1, LCMT2, MAOA, MAOB,
METTL2B, METTL6, TRMT11, UROC1

Gene list: KEGG_HISTIDINE_METABOLISM
Histidine metabolism
Exact source: hsa00340
